FTSJ1
Homo sapiens, miEAA, NPInter mature

microRNAs (5):
- hsa-miR-125b-5p
- hsa-miR-129-5p
- hsa-miR-125a-3p
- hsa-miR-129-2-3p
- hsa-miR-4319
